abnormal epithelial cell
Xenopus laevis, Xenbase phenotype annotations

Abnormality of epithelial cell.

Identifier: XPO:0100218
Synonyms: abnormality of epithelial cell

Genes whose perturbation gives this phenotype (2):
- rhoa.L (ras homolog family member A L homeolog): mRNA injection PMID:34111402
- rhoa.S (ras homolog family member A S homeolog): mRNA injection PMID:34111402
